Bloom syndrome
Homo sapiens, Enrichr library Rare Diseases AutoRIF ARCHS4 Predictions

Set type: genes associated with a disease
Resource: https://amp.pharm.mssm.edu/geneshot/

Genes (200):
NDC1, FEN1, TTK, HJURP, HELLS, CDCA2, RACGAP1, MYBL2, DEK, RUMY4, MSH2, IARS1, FANCI, VRK1, TICRR, CCT7, RFC3, NAA50, KIF23, CDCA8, KIF20B, XRCC5, SUPT16H, RRM2, POLA1,
WDHD1, PA2G4, KPNA2, DEPDC1B, GINS1, CKAP2L, HASPIN, TOP2A, CHAF1A, HNRNPA2B1, NCAPG, CCT6A, CDCA5, DHFR, TOPBP1, BIRC5, PLK4, HMGB2, MCM2, NEMP1, GINS2, NUP205, CENPE, KIF15, PCNA,
DEPDC1, CDK1, ESPL1, PPAT, RAD51AP1, DTL, XPO1, DHX9, NCAPD3, TPX2, NCAPG2, CCT4, KIF20A, KIF4A, STIL, EIF3B, SRPK1, RAD54L, CNOT1, MASTL, MTHFD2, KNTC1, DDX21, RRP1B, HEATR1,
ECT2, RCC1, TFAM, PLK1, SMARCC1, SRSF1, MCM5, NONO, POLQ, ILF2, PARP1, SMC4, GART, MCM3, DSCC1, UBA2, CDC45, SSRP1, KPNB1, ABCE1, SMC1A, NUP153, CDC20, BUB1B, ZWINT,
TARS1, BRCA1, RAD18, DARS2, ATAD2, CENPU, E2F1, RCC2, KIF22, CIP2A, IPO5, CDC25A, NOLC1, TTF2, KIFC1, TSR1, PRKDC, PAICS, CDCA7, BLM, GMNN, ARHGAP11A, TIMELESS, NASP, NCAPD2,
LRPPRC, KIF11, RFWD3, INCENP, MELK, CDC6, ORC1, RRM1, HNRNPF, FANCD2, NUF2, SYNCRIP, NCAPH, BRCA2, G3BP1, CLSPN, POLD1, NUP188, CCT5, NPM1, HMMR, CCT3, ASPM, NUP155, CCT8,
HNRNPU, ILF3, POLE, RAN, AURKB, LMNB1, XRCC6, CCNA2, LDHB, BUB1, SERBP1, HNRNPC, SPAG5, HSPD1, MAD2L1, CSE1L, MTHFD1, DHX15, FOXM1, CCNB1, USP1, SHCBP1, EXO1, ANAPC1, DKC1,
CTPS1, DIAPH3, LMNB2, CCNB2, CCNF, MKI67, CDC25C, KIF14, SMC2, RFC4, CAD, SKA3, SF3B3, MCM7, MCM10, TMPO, KIF2C, MCM4, XPOT, NUSAP1, ERCC6L, CKAP5, FBXO5, GMPS, PRC1
